# GOBP_REGULATION_OF_TRANSMEMBRANE_TRANSPORT

Organism: Homo sapiens
Source: MSigDB 2026.2.Hs, GO biological process

regulation of transmembrane transport

Members (391):
TLR9, UBQLN1, GRIN1, DPP10, MIR210, AZIN1, ADAM23, LCN2, STIM2, MIR212, LRRC55, MIR873, CACNG8, CLTCL1, KCNE5, LEP, FKBP1A, FXYD6, MIR448, MIR103A1, FGF13, CRACR2A, OXSR1, WWP2, HEPH,
GSTO1, VDAC1, FXYD3, MINK1, LGI1, SLC43A1, MIR192, ANK3, MIR93, OSBPL8, SLC30A1, GSTM2, FMR1, MIR499A, PTPN11, F2, TRDN, CNIH2, CXCR3, COMMD1, CAPN10, CA2, ATP2B4, KCNS3, CRHR1,
SLC26A6, ATP1B3, NR4A3, FXYD4, BRAF, HRC, ITGB3, ACE2, GRIN2A, CACNA2D1, GSK3A, PPP3R1, CALM2, GH1, KCNK16, CLTRN, KCNG4, BIN1, UBASH3B, SPG7, FGF12, THY1, ERFE, STAC3, OPRM1,
P2RX7, FXYD2, PML, OPN3, EDN1, TRIB3, ANK2, FGF19, INSR, CASQ2, CALM3, EPO, STOM, STIM1, CALCA, KCNQ1, GOPC, KCNIP1, YWHAQ, TRPC6, ARL6IP1, CLDN3, SNCA, STK39, GRIN2C,
RGS9, CD19, SLC26A5, CALML3, NEK4, MIR129-1, ARPP19, SLMAP, ATP1B2, MS4A1, DRD1, MIR24-1, MIR30D, ATP1B1, FXYD6P3, CALHM1, CD4, PRKACA, DHRS7C, APLNR, ATP1A2, TGFB1, MIR143, PIM1, POU4F2,
RHOQ, THBS1, FKBP1C, MIR223, IFNG, KCNAB2, CARTPT, NPSR1, PLN, ZDHHC7, LRRC26, CACNB2, KCNE3, MIR29B1, PPP3R2, TMEM38B, CACNB3, PTPRM, FGF21, PRKCB, PEA15, CBARP, PCSK9, STIMATE, CAPN3,
SLC43A2, KCNS2, AMIGO1, SLC34A1, JPH4, IRS1, CACNG5, CXCL9, STAC2, KCNIP4, CAB39, CACNA1C, WNK2, RYR2, OAZ1, INPP5K, KCNRG, MIR328, SRI, CACNG3, MIR186, ATPSCKMT, XCL1, OCLN, PRRT1,
KCNN2, PID1, NOS1, PLCG1, NOS1AP, F2RL3, KCNE1, UBR3, SUMO1, SPHK2, KCNIP2, SESTD1, CACNG2, ARL6IP5, CNIH3, DAPK1, KCNJ2, ACTN4, P2RX2, MIR34A, ACSL1, CASQ1, LYN, AGT, P2RY6,
PPP3CC, RGS4, JPH3, CLIC2, OPRK1, ANO6, STAC, VAMP2, KCNC2, PRKAG2, CAV3, SIRT6, RTN2, EDNRA, CAMK2D, SORBS1, ASPH, GRM6, ADAM22, CACNA1D, MMP9, TNF, KCNAB1, CACNG1, C3,
MIR1-1, ACSL5, CACNA1F, GRB10, UCP2, CX3CL1, NTSR1, NRBP2, CXCL10, AFG3L2, JPH1, CACNG4, MIR21, DMD, CTSS, NFE2L2, APPL1, HAMP, SLC31A2, GPR35, OSR1, IGF1, PTH, PTPN3, SCN5A,
STRIT1, RAP1A, PDPK1, KCNH2, AKT1, TRPC3, MIR133A1, MIR26A1, SLN, KCNG3, MIR208A, KCNC1, GRIN2D, SELENON, ITGB1, UTRN, DPP6, FLNA, LACRT, TOR2A, PLA2G1B, YWHAE, JPH2, AKAP5, BDKRB1,
OAZ3, RANGRF, P2RX4, LRRC52, SLC17A8, G6PD, PDE4B, CAV1, FKBP1B, CACNB1, SLC25A27, CRBN, ENPP1, KCNN4, KCNS1, NPPA, MIR107, WNK1, MIR208B, CACNG6, TCAF1, WNK3, FXYD5, ITLN1, WNK4,
PDE4D, C2CD5, AKAP6, AKAP7, CXCL11, F2R, TMEM38A, MIR200C, PRKCI, PPP3CB, MCUB, CREBL2, HPCA, NEDD4L, CTNND1, KISS1R, MIR451A, CEMIP, RGS2, CRHBP, AKT2, MIR495, PER2, P2RX3, OAZ2,
FXYD7, GNB2, KCNE2, CRH, PRKCE, ISCU, DLG1, KCNJ1, ATP2A1, MIR508, MIR133B, MIR9-1, P2RX1, CTTNBP2NL, ADIPOQ, GRIN2B, PTK2B, KCNG1, IRS2, INS, KCNIP3, IL13, SLC7A5, GRIA1, CLIP3,
DIAPH1, CHP1, APPL2, LRRC38, CD63, ADCYAP1R1, NEDD4, PIK3R1, SNTA1, TRPC1, CACNG7, NIPSNAP2, CERS1, FXYD1, NRBP1, DMXL2, MIR185, TMBIM6, PRNP, FYN, TCAF2, RSC1A1, SLC8A1, IL1B, C1QTNF12,
GPER1, BPIFA1, P2RX5, SCN1B, CALM1, FHL1, KCNAB3, PPP3CA, SCN10A, TESC, MIR34B, FFAR4, AZIN2, PSEN2, MIR326, SELENOS

Exact source: GO:0034762
